# cellular protein catabolic process (GO:0044257)

Organism: Danio rerio
Source: FishEnrichr library GO Biological Process 2018
Set type: genes annotated to a Gene Ontology biological process

Genes (39):
si:dkey-26g8 scpep1 ctsf LOC100005129 cpvl si:dkey-228a15 cts12 si:dkey-267n13 rnf123 lgmn si:dkey-239j18 zgc:103438 zgc:174855 tinagl1 ctsba ctsh rock2a ctss2 ctslb ctsll ctss1 si:dkey-269i1 ctsz si:ch211-122f10 LOC100005266
ctsl ide LOC100333521 si:dkey-183k8 ctso ctsc zgc:174153 ctsk ctsla ctsbb ctsa zgc:123103 zgc:110239 spata18
